Organism: Homo sapiens
Source: miEAA, miRPathDB Reactome mature

microRNAs (22):
- hsa-miR-454-3p
- hsa-miR-15b-5p
- hsa-miR-301a-3p
- hsa-miR-1185-2-3p
- hsa-miR-145-5p
- hsa-miR-301b-3p
- hsa-miR-29b-1-5p
- hsa-miR-200a-3p
- hsa-miR-3666
- hsa-miR-199a-5p
- hsa-let-7f-2-3p
- hsa-miR-1185-1-3p
- hsa-miR-590-5p
- hsa-miR-4295
- hsa-miR-130a-3p
- hsa-miR-323a-3p
- hsa-miR-18a-5p
- hsa-miR-503-3p
- hsa-miR-202-5p
- hsa-miR-106a-5p
- hsa-miR-4643
- hsa-miR-146a-5p

microRNA set: SMAD2/3 Phosphorylation Motif Mutants in Cancer
